Organism: Macaca mulatta
Source: Gene Ontology annotations
Aspect: molecular function
Evidence codes: IEA electronic annotation

Genes annotated directly: enables, IEA (4):
CAV2, DRD1, ADRA2A, DRD2

GO term: heterotrimeric G-protein binding
Binding to a heterotrimeric G-protein.
Identifier: GO:0032795
Parent terms: is a protein-containing complex binding
